# TOV21G

Organism: Homo sapiens
Source: Harmonizome dataset CCLE Cell Line Gene Mutation Profiles
Set type: cell line
Association: gene-cell line associations by mutation of gene in cell line
Measurement: gene mutation by hybrid capture sequencing

This cell line was initiated in October of 1991 from a patient of French-Canadian descent with no family history of ovarian cancer. (BRENDA Tissue and Enzyme Source Ontology, BTO_0005183)

Genes (222):
STAG3, NR1H2, MYC, JARID2, JAK1, MEN1, FOXO1, TEC, UBR5, ERBB2, POLG, PIGU, HSP90AB1, AFF1, PRAG1, TLK1, RALGDS, PRKACG, AAK1, CD79A, MLLT3, PLCG2, GRIA3, ERBB3, TG,
ACACA, FGFR3, BLM, IRF4, WNK2, CHD9, IL21R, NLRP1, RAG1, EXT2, SACS, ABI1, ARHGAP29, FOXP1, ZNF608, EIF4EBP1, TENM1, SNRK, BAX, DBN1, CDC42BPB, COQ8A, TRPS1, INSRR, NFIA,
ATR, ABL2, RIOK3, ADGRB3, ILK, BCL11A, DAPK1, RASA3, MYH11, PRKDC, GATA2, MTCL1, BCL11B, BCR, ADARB2, TAF1, PAX3, ADAM28, FOXO4, TRIM33, PTPRT, PML, ZBTB16, HIF1A, TTN,
STK11, ACVR1C, EIF2AK3, NPAT, PLK2, ARID1A, ADCK2, GCNT2, PI4KB, TMEM123, ACVR2A, SMAD7, NR3C1, KMT2C, CLTCL1, PRKAA2, ZNF217, DYRK1B, RAD50, PRKG1, KAT6B, ETV1, XPA, ADAMTS20, MAPKBP1,
ELK1, NPR1, PIK3CG, CACNA1F, KLK7, PAX5, DPYD, RIMS2, DNMT3B, LMNB2, PIKFYVE, PTPRC, PIK3C2A, FLNA, EP300, NR1H3, TPPP, NSD1, UBE3B, RGS22, PER1, PAK3, CSPG4, MYH9, ADAMTSL3,
TGFBR2, HNF1A, SRF, BICRA, NFKB2, PARP9, GRIN2A, CTNNB1, MSH3, KRAS, ADAM22, EPHA4, TLE1, CIT, PRKCB, FLI1, RNF130, NFATC1, EPHA1, CCND1, TYRO3, HIP1, NCOA3, TNK2, ERCC5,
PHF3, MAML3, RPS6KL1, MAP3K1, EPHA2, EHBP1, BRD3, FANCC, MAP3K14, KSR1, DYRK1A, RPGRIP1, DLL4, PIK3R1, MAP2K6, MAML2, WNK4, CREB3L2, ULK4, MAP3K7, NOTCH1, CXCR4, EML4, NYNRIN, EIF4E,
P2RX7, DKK1, TSC2, PAXIP1, VEGFC, KDM5A, AR, CYP2B6, CSMD3, ADGRG4, NCAM1, ITPR2, ITPR1, AKAP12, NFKBIA, NBN, RPL22, FN1, PDE4DIP, POU5F1B, GRK3, PDGFRA, STK25, KALRN, KIAA1549,
CNTN6, NOS3, SMURF2, PIK3CB, ABCC3, LRP1, TP63, NEK3, NACA, DOCK3, SMO, PIK3CA, STK31, TCERG1L, TNRC6B, FLNC, COL18A1, PPM1E, PTEN, GUCY2C, CCDC170, ING1
